visual perception
Mus musculus, miEAA, miRPathDB GO Biological process mature

microRNAs (10):
- mmu-miR-1191b-3p
- mmu-miR-1224-5p
- mmu-miR-130a-3p
- mmu-miR-130b-3p
- mmu-miR-1949
- mmu-miR-301a-3p
- mmu-miR-3079-5p
- mmu-miR-34b-3p
- mmu-miR-466f-5p
- mmu-miR-7650-3p
